Organism: Gallus gallus
Source: Gene Ontology annotations
Aspect: biological process
Evidence codes: IEA electronic annotation

Genes annotated directly (1):
- PRICKLE1 (prickle planar cell polarity protein 1): involved in, IEA

GO term: anterior visceral endoderm cell migration
The orderly movement of an anterior visceral endoderm cell from one site to another.
Identifier: GO:1905070
Parent terms: is a cell migration
